GO term: thyroid hormone binding
Species: Canis lupus familiaris
Database: Gene Ontology annotations
Description: Binding to thyroxine (T4) or triiodothyronine (T3), tyrosine-based hormones produced by the thyroid gland.
Identifier: GO:0070324
Parent terms: is a hormone binding
Aspect: molecular function
Evidence codes: IBA biological aspect of ancestor; IEA electronic annotation

Genes annotated directly (1):
- CRYM (crystallin mu): enables, IBA; IEA

Genes annotated directly: enables, IEA (5):
CTSH, A0A8I3MFT6, TTR, ALDH1A3, THRA
